Kinase: MAPKAPK3 (MAPK activated protein kinase 3)
Species: Homo sapiens
Database: KEA3, PhosphoNetworks.rawKSI library
Content: substrates found on protein microarrays (PhosphoNetworks)

Substrates (29):
- ZNF221 (zinc finger protein 221)
- TOE1 (target of EGR1, exonuclease)
- MRPS17 (mitochondrial ribosomal protein S17)
- PLCD4 (phospholipase C delta 4)
- CDK9 (cyclin dependent kinase 9)
- DUS2 (dihydrouridine synthase 2)
- SNAPC5 (small nuclear RNA activating complex polypeptide 5)
- HINT2 (histidine triad nucleotide binding protein 2)
- SRSF2 (serine and arginine rich splicing factor 2)
- MYF6 (myogenic factor 6)
- HLCS (holocarboxylase synthetase)
- ANKRD1 (ankyrin repeat domain 1)
- PAGE4 (PAGE family member 4)
- ABI2 (abl interactor 2)
- CD99L2 (CD99 molecule like 2)
- PINX1 (PIN2 (TERF1) interacting telomerase inhibitor 1)
- RBM17 (RNA binding motif protein 17)
- EZH1 (enhancer of zeste 1 polycomb repressive complex 2 subunit)
- SRSF4 (serine and arginine rich splicing factor 4)
- YEATS4 (YEATS domain containing 4)
- FGR (FGR proto-oncogene, Src family tyrosine kinase)
- CSRP3 (cysteine and glycine rich protein 3)
- RNASEH2C (ribonuclease H2 subunit C)
- NEUROD1 (neuronal differentiation 1)
- EXOSC7 (exosome component 7)
- NEK3 (NIMA related kinase 3)
- MYRF (myelin regulatory factor)
- RAG2 (recombination activating 2)
- SFMBT1 (Scm like with four mbt domains 1)
